Organism: Mus musculus
Source: Alliance of Genome Resources curated wild-type expression
Aspect: anatomical structure

Genes expressed here (56):
- Afp (alpha fetoprotein): (TS13, RNA in situ) PMID:20533405
- Ash2l (ASH2 like histone lysine methyltransferase complex subunit): (TS15, RNA in situ) PMID:20463296
- Bhlhe40 (basic helix-loop-helix family, member e40): (TS15, RT-PCR) PMID:25336743
- Bmp4 (bone morphogenetic protein 4): (TS15, RNA in situ) PMID:26284287; (TS17, RNA in situ) PMID:32319178; 1 more
- Casp3 (caspase 3): (TS17, immunohistochemistry) PMID:23351706
- Ccdc117 (coiled-coil domain containing 117): (TS15, RNA in situ) PMID:30742009
- Cdh1 (cadherin 1): (TS18, immunohistochemistry) PMID:18985716; (TS15, RNA in situ) PMID:10655586; 1 more
- Chrd (chordin): (TS15, RNA in situ) PMID:11784076
- Cldn6 (claudin 6): (TS13, RNA in situ) PMID:20533405
- Cobl (cordon-bleu WH2 repeat): (TS15, knock-in reporter) PMID:7586755
- Col2a1 (collagen, type II, alpha 1): (TS14, immunohistochemistry) PMID:1879364
- Cxcl12 (C-X-C motif chemokine ligand 12): (TS15, RNA in situ) PMID:26755698
- Cyp26b1 (cytochrome P450, family 26, subfamily b, polypeptide 1): (TS15, RNA in situ) PMID:17047027; (TS16, RNA in situ) PMID:11520679
- Cyp26c1 (cytochrome P450, family 26, subfamily c, polypeptide 1): (TS15, RNA in situ) PMID:17047027
- Edn1 (endothelin 1): (TS14, RNA in situ) PMID:8824799
- Etv5 (ets variant 5): (TS15, RNA in situ) PMID:11578874
- Fbln1 (fibulin 1): (TS17, immunohistochemistry) PMID:18538758; (TS15, immunohistochemistry) PMID:18538758
- Fgf10 (fibroblast growth factor 10): (TS13, RNA in situ) PMID:12810586; (TS14, RNA in situ) PMID:12810586
- Fgf15 (fibroblast growth factor 15): (TS16, RNA in situ) PMID:9310317; (TS17, RNA in situ) PMID:9310317
- Fgf16 (fibroblast growth factor 16): (TS15, RNA in situ) PMID:18773497; (TS14, RNA in situ) PMID:14517998; 1 more
- Fgf4 (fibroblast growth factor 4): (TS17, RNA in situ) PMID:7684245; (TS13, RNA in situ) PMID:7684245; 1 more
- Fgf8 (fibroblast growth factor 8): (TS14, RNA in situ) PMID:25336743; (TS14, RNA in situ) PMID:16284121; 4 more
- Flrt3 (fibronectin leucine rich transmembrane protein 3): (TS12, RNA in situ) PMID:18448090
- Fn1 (fibronectin 1): (TS13, RNA in situ) PMID:20807571
- Foxa2 (forkhead box A2): (TS14, immunohistochemistry) PMID:9226455; (TS15, RNA in situ) PMID:7916661; 1 more
- Foxi3 (forkhead box I3): (TS12, RNA in situ) PMID:24650709
- Gli1 (GLI-Kruppel family member GLI1): (TS16, RNA in situ) PMID:23351706
- Hes1 (hes family bHLH transcription factor 1): (TS13, immunohistochemistry) PMID:20122914
- Hoxb1 (homeobox B1): (TS15, knock-in reporter) PMID:26284287
- Hs6st1 (heparan sulfate 6-O-sulfotransferase 1): (TS15, RNA in situ) PMID:15499561
- Hs6st2 (heparan sulfate 6-O-sulfotransferase 2): (TS15, RNA in situ) PMID:15499561
- Isl1 (ISL1 transcription factor, LIM/homeodomain): (TS15, immunohistochemistry) PMID:18985716; (TS15, immunohistochemistry) PMID:26284287; 1 more
- Jarid2 (jumonji and AT-rich interaction domain containing 2): (TS15, RNA in situ) PMID:20549724
- Kit (Kit proto-oncogene receptor tyrosine kinase): (TS15, RNA in situ) PMID:1699718
- Lims2 (LIM and senescent cell antigen like domains 2): (TS15, RT-PCR) PMID:25336743
- Lrig1 (leucine-rich repeats and immunoglobulin-like domains 1): (TS17, RNA in situ) PMID:18848646
- Map3k5 (mitogen-activated protein kinase kinase kinase 5): (TS13, RNA in situ) PMID:17602894
- Mapk1 (mitogen-activated protein kinase 1): (TS15, immunohistochemistry) PMID:26284287
- Mapk3 (mitogen-activated protein kinase 3): (TS15, immunohistochemistry) PMID:26284287
- Mmachc (methylmalonic aciduria cblC type, with homocystinuria): (TS19, RNA in situ) PMID:21536470
- Mpzl2 (myelin protein zero-like 2): (TS16, RNA in situ) PMID:17362876; (TS17, RNA in situ) PMID:17362876
- Nkx2-1 (NK2 homeobox 1): (TS15, immunohistochemistry) PMID:18985716
- Nkx2-3 (NK2 homeobox 3): (TS13, RNA in situ) PMID:12141427; (TS16, knock-in reporter) PMID:12141427; 1 more
- Nkx2-5 (NK2 homeobox 5): (TS13, RNA in situ) PMID:20230268; (TS14, RNA in situ) PMID:12141427; 1 more
- Nkx2-6 (NK2 homeobox 6): (TS15, RNA in situ) PMID:18328475; (TS12, RNA in situ) PMID:12141427
- Pitx2 (paired-like homeodomain transcription factor 2): (TS15, RNA in situ) PMID:12413905
- Plet1 (placenta expressed transcript 1): (TS14, RNA in situ) PMID:22008794; (TS13, RNA in situ) PMID:18195351; 1 more
- Ptch1 (patched 1): (TS19, RNA in situ) PMID:23351706
- Rbp1 (retinol binding protein 1, cellular): (TS16, immunohistochemistry) PMID:8392461
- Ret (ret proto-oncogene): (TS15, RNA in situ) PMID:8306871
- Scube3 (signal peptide, CUB domain, EGF-like 3): (TS17, RNA in situ) PMID:17258941; (TS15, RNA in situ) PMID:17258941; 1 more
- Shh (sonic hedgehog signaling molecule): (TS15, RNA in situ) PMID:16687132; (TS15, RNA in situ) PMID:7916661; 11 more
- Smyd1 (SET and MYND domain containing 1): (TS15, RT-PCR) PMID:25336743
- Sox2 (SRY (sex determining region Y)-box 2): (TS13, RNA in situ) PMID:20533405
- Tbx1 (T-box 1): (TS15, knock-in reporter) PMID:20122914; (TS15, RNA in situ) PMID:21107579; 8 more
- Zbtb16 (zinc finger and BTB domain containing 16): (TS15, RNA in situ) PMID:7623123

Further genes annotated to more specific terms (47):
Bax, Pth, Cdkn1a, Six2, Otx2, Olfm1, Gad1, Tshz1, Foxn1, Prkcz, Larp1, Nbl1, Nog, Foxg1, Efna1, Rtl3, Pdgfa, Foxe1, Sp5, Pax9, Hoxa3, Pitx1, Gbx2, Rdh10, Ccl21b,
Pax1, Dusp9, Itgb1, Fgf3, Gja1, Esrp1, Dmrt2, Ccl21c, Acvr1, Set, Ccl21a, Pbx1, Tgfb2, Prrx2, Cd44, Ripply3, Mki67, Gcm2, Bak1, Gata3, Osr1, Casr

Structure: branchial arch endoderm
Identifier: EMAPA:32754
Parent terms: is a embryo endoderm; part of branchial arch
Child terms with annotated genes: 1st branchial membrane endoderm (2); 1st branchial arch endoderm (23); 2nd branchial membrane endoderm (1); 2nd branchial arch endoderm (7); 3rd branchial arch endoderm (11); 4th branchial arch endoderm (3); branchial pouch endoderm (44)
